# Metaphyseal enchondromatosis

Organism: Homo sapiens
Source: Human Phenotype Ontology gene annotations

An enchondroma is a benign growth of cartilage that develops within the medullary cavity of bone. Enchondromatosis refers to the presence of multiple enchondromas, and this term refers to the presence of multiple enchondromas within the medulla of metaphyseal bone. Radiographically an enchondroma presents a an oval, linear, or pyramidal osteolytic (radiolucent) lesion with well defined margins.

Genes with this phenotype in their diseases (2):
- COL2A1 (collagen type II alpha 1 chain): Dysspondyloenchondromatosis (ORPHA:85198, frequent)
- IDH1 (isocitrate dehydrogenase (NADP(+)) 1): Metaphyseal chondromatosis with D-2-hydroxyglutaric aciduria (ORPHA:99646, very frequent)

Identifier: HP:0005868
Parent terms: is a Abnormal metaphysis morphology
Child terms with annotated genes: Metaphyseal chondromatosis of tibia (1); Metaphyseal chondromatosis of femur (1); Metaphyseal chondromatosis of radius (1); Metaphyseal chondromatosis of ulna (1)
